# death effector domain binding

Organism: Mus musculus
Source: Gene Ontology annotations
Aspect: molecular function
Evidence codes: IEA electronic annotation; IPI physical interaction; ISO sequence orthology; NAS non-traceable author statement

Binding to a DED domain (death effector domain) of a protein, a homotypic protein interaction module composed of a bundle of six alpha-helices that is related in structure to the death domain (DD).

Genes annotated directly (3):
- Fadd (Fas associated via death domain): enables, IEA; ISO
- Nol3 (nucleolar protein 3 (apoptosis repressor with CARD domain)): enables, IPI with Casp8 PMID:15383280; ISO; IEA
- Casp8 (caspase 8): enables, IEA; ISO

Complexes and other annotated entities (1):
- Caspase-8 complex: enables, NAS PMID:9729047

Identifier: GO:0035877
Synonyms: DED binding
Parent terms: is a protein domain specific binding
